GO term: negative regulation of sensory perception of pain
Species: Rattus norvegicus
Database: Gene Ontology annotations
Description: Any process that stops, prevents or reduces the frequency, rate or extent of sensory perception of pain.
Identifier: GO:1904057
Synonyms: down regulation of nociception; down regulation of sensory perception of pain; down-regulation of nociception; down-regulation of sensory perception of pain; downregulation of nociception; downregulation of sensory perception of pain
Parent terms: is a negative regulation of nervous system process; is a regulation of sensory perception of pain
Regulates: negatively regulates sensory perception of pain
Aspect: biological process
Evidence codes: IEP expression pattern; IMP mutant phenotype; ISO sequence orthology; ISS sequence or structural similarity

Genes annotated directly (4):
- Mrgprx1 (MAS related GPR family member X1): involved in, ISS; ISO
- Abcb1a (ATP binding cassette subfamily B member 1A): involved in, IEP PMID:17593551
- Tac4 (tachykinin precursor 4): involved in, ISO
- Ccn3 (cellular communication network factor 3): involved in, IMP PMID:22353423
